WNK1
Homo sapiens, Harmonizome dataset NURSA Protein-Protein Interactions

WNK lysine deficient protein kinase 1. This gene encodes a member of the WNK subfamily of serine/threonine protein kinases. The encoded protein may be a key regulator of blood pressure by controlling the transport of sodium and chloride ions. Mutations in this gene have been associated with pseudohypoaldosteronism type II and hereditary sensory neuropathy type II. Alternatively spliced transcript variants encoding different isoforms have been described but the full-length nature of all of them has yet to be determined.[provided by RefSeq, May 2010] (NCBI Entrez Gene Database, 65125)

Link: http://www.ncbi.nlm.nih.gov/gene/65125
Set type: interacting protein
Association: protein-protein associations by co-occurrence of proteins in complexes recovered using IP-MS
Measurement: protein complex by immuno-precipitation followed by mass spectrometry

Genes (13):
- ACACA (acetyl-CoA carboxylase alpha)
- PPFIBP1 (PPFIB scaffold protein 1)
- PLOD2 (procollagen-lysine,2-oxoglutarate 5-dioxygenase 2)
- CAPNS1 (calpain small subunit 1)
- AIMP2 (aminoacyl tRNA synthetase complex interacting multifunctional protein 2)
- ERC2 (ELKS/RAB6-interacting/CAST family member 2)
- FRYL (FRY like transcription coactivator)
- E4F1 (E4F transcription factor 1)
- MAPRE1 (microtubule associated protein RP/EB family member 1)
- TTC7A (tetratricopeptide repeat domain 7A)
- H2BC3 (H2B clustered histone 3)
- CUL5 (cullin 5)
- WNK4 (WNK lysine deficient protein kinase 4)
